Organism: Homo sapiens
Source: miEAA, miRWalk GO mature

microRNAs (7):
- hsa-mir-186
- hsa-miR-335-5p
- hsa-miR-17-3p
- hsa-miR-98-5p
- hsa-miR-26b-5p
- hsa-miR-150-5p
- hsa-miR-186-5p

microRNA set: GO0004931 extracellular atp gated cation channel activity
